Organism: Caenorhabditis elegans
Source: Alliance of Genome Resources disease annotations
Evidence codes: IEA electronic annotation

Associated genes (1):
- maf-1 (Neural retina-specific leucine zipper protein): implicated via orthology, IEA based on MAF (Hsa), Maf (Mmu)

Disease: cataract 21 multiple types
A cataract that has material basis in heterozygous mutation in the MAF gene on chromosome 16q23.
Identifier: DOID:0110256
Synonyms: cataract 21 multiple types, with or without microcornea; CCA4; congenital cataract, cerulean type, 4; CTRCT21; pulverulent cataract, juvenile-onset
Parent terms: is a autosomal dominant disease; is a cataract
